Wolfram syndrome
Homo sapiens, miEAA, MNDR precursor

microRNAs (2):
- hsa-mir-185
- hsa-mir-668
